# molybdopterin-synthase sulfurtransferase activity

Organism: Homo sapiens
Source: Gene Ontology annotations
Aspect: molecular function
Evidence codes: EXP inferred from experiment; IDA direct assay; IEA electronic annotation; IMP mutant phenotype

Catalysis of the reaction: [Molybdopterin-synthase sulfur-carrier protein]-Gly-Gly-AMP + [cysteine desulfurase]-S-sulfanyl-L-cysteine = AMP [molybdopterin-synthase sulfur-carrier protein]-Gly-NH-CH(2)-C(O)SH + cysteine desulfurase.

Genes annotated directly (1):
- MOCS3 (molybdenum cofactor synthesis 3): enables, IDA PMID:15073332; IMP PMID:15073332; EXP PMID:18650437; EXP PMID:22453920; 1 more

Identifier: GO:0061604
Parent terms: is a sulfurtransferase activity
